Organism: Homo sapiens
Source: Enrichr library Enrichr Submissions TF-Gene Coocurrence
Set type: genes that most often occur with a transcription factor in gene lists submitted by users
Resource: http://amp.pharm.mssm.edu/Enrichr

Genes (299):
ABL1 ACIN1 ACTB ACTG1 ACTN1 ACTN4 ADRM1 AGO2 AHCTF1 AHNAK AKAP13 AKAP8 ANKRD11 ARHGEF2 ARID1A ARID1B ARID5B ARRDC3 ASAP1 ATF4 ATP2A2 ATXN2 ATXN2L AURKB BAHD1
BAZ1B BAZ2A BCL6 BCLAF1 BCOR BHLHE40 BPTF BRD1 BRD2 BRD4 BTG1 BTG2 CAD CCND1 CCNL1 CD44 CDKN1A CEBPB CELSR1 CHD1 CHD3 CHD4 CHD6 CHD7 CHD8
CHD9 CHERP CIC CISD2 CITED2 COLEC11 CREBBP CSRNP1 CTDP1 CTDSP2 CUX1 DDIT4 DDOST DDR2 DDX21 DHX15 DHX8 DIDO1 DNMT1 DNPEP DOT1L DPYSL2 DUSP1 DUSP6 DYNC1H1
EDC4 EEF2 EGR1 EHD1 EIF1 EIF3A EIF4G1 EIF4G2 EIF5 EP300 EP400 EPRS1 ETS2 EZH2 FANCA FASN FEM1C FLNA FLNB FOS FOSL2 FOXO3 GADD45A GADD45B GAPDH
GATAD2A GCN1 GDF15 GPI GSE1 GTPBP4 H2AX HCFC1 HHAT HMGA1 HNRNPA2B1 HNRNPF HNRNPL HNRNPU HNRNPUL1 HOOK1 HOOK2 HSP90AA1 HSPA8 ILF3 IRF2BP2 IRS2 ITM2C JARID2 JUN
JUNB JUND KAT6A KDM2A KDM2B KDM6B KHSRP KLF10 KLF13 KLF4 KLF6 KLHL21 KMT2A KMT2B KMT2C KPNB1 LARP1 LCOR LDLR LMNA LRIG1 LRP1 MAP7D1 MAT2A MCL1
MCM2 MEF2D MELTF MEPCE MIDN MKNK2 MLF2 MRPS12 MRPS7 MRTFA MSH6 MTA2 MYBBP1A MYC MYH9 MYO9B NCOA3 NCOR2 NFIC NFKBIA NIBAN2 NIPBL NOL6 NOLC1 NOP2
NOP56 NOTCH1 NSD1 NUCLEOLIN NUMA1 NUP153 NUP214 NUP98 NXF1 OGA PABPC1 PDPK1 PER1 PFKFB3 PFN1 PHC2 PHF12 PHRF1 PIEZO1 PIGU PIM1 PITRM1 PKN1 PLEC PLXNB2
POLR1B POLR1G POLR2A PPP1R15A PPP1R15B PPRC1 PRKCD PRKCSH PRNP PRPF3 PRPF8 PRRC2A PRRC2C PTBP1 PUM1 PXDN RAF1 RAPGEF1 RARA RBM14 RBM15 RBM39 RBM5 RERE RHOB
RNF4 RNF44 RREB1 RRP12 SAFB SEC16A SETD1A SETD2 SETD5 SF1 SGK1 SH2B3 SIN3A SIRT1 SLC20A1 SLC38A2 SLC7A5 SMAD7 SMARCA4 SMARCC1 SMARCC2 SMG5 SON SPEN SQSTM1
SRCAP SRRM1 SRRM2 SRRT SRSF1 SRSF2 SRSF6 STAT3 TCOF1 TFRC THRAP3 TLE3 TLN1 TNRC18 TNRC6B TOP2A TRAF3 TRIB1 TRIM28 TRIM8 TRIO TRRAP TUBB TXNIP U2AF2
UBAP2L UBC UBR4 UBTF ULK1 UPF1 USP36 USP7 VCL VEGFA VIM WNK1 YY1 ZBTB7A ZC3H18 ZC3H4 ZFHX3 ZFP36 ZFP36L1 ZFP36L2 ZMIZ1 ZMYND8 ZSWIM8 ZYX

Gene list: BRPF1
